Organism: Saccharomyces cerevisiae S288C
Source: Alliance of Genome Resources disease annotations
Evidence codes: IEA electronic annotation

Associated genes (1):
- FIP1 (cleavage polyadenylation factor subunit FIP1): implicated via orthology, IEA based on FIP1L1 (Hsa)

Disease: hypereosinophilic syndrome
A leukocyte disease that is characterized by high numbers of eosinophils which over time enter various tissues, eventually damaging organs.
Identifier: DOID:999
Synonyms: eosinophilic leukemia; Eosinophilic Leukemias; eosinophilic leukocytosis; HES; Hypereosinophilic Syndromes; Loeffler's endocarditis
Parent terms: is a syndrome; is a Eosinophilia
